Disease: autosomal recessive nonsyndromic deafness 23
Species: Xenopus laevis
Database: Alliance of Genome Resources disease annotations
Description: An autosomal recessive nonsyndromic deafness that is characterized by prelingual onset with severe to profound, stable hearing loss and has material basis in mutation in the PCDH15 gene on chromosome 10q21.
Identifier: DOID:0110481
Synonyms: autosomal recessive deafness 23; AUTOSOMAL RECESSIVE NONSYNDROMIC HEARING LOSS 23; DFNB23
Parent terms: is a autosomal recessive nonsyndromic deafness
Evidence codes: IEA electronic annotation

Associated genes (2):
- pcdh15.L (protocadherin-related 15 L homeolog): implicated via orthology, IEA based on PCDH15 (Hsa)
- pcdh15.S (protocadherin-related 15 S homeolog): implicated via orthology, IEA based on PCDH15 (Hsa)
